Disease: Aquaporin 1 Deficiency
Species: Homo sapiens
Database: Rat Genome Database disease ontology annotations
Identifier: DOID:9004180
Synonyms: AQP1-RELATED CONDITION; COLTON-NULL
Parent terms: is a genetic disease
Evidence codes: IAGP association of genotype and phenotype

Genes annotated directly (1):
- AQP1 (aquaporin 1 (Colton blood group)): IAGP from OMIM; IAGP from ClinVar PMID:28492532
